# urea transport

Organism: Schizosaccharomyces pombe
Source: Gene Ontology annotations
Aspect: biological process
Evidence codes: IBA biological aspect of ancestor; IEA electronic annotation

The directed movement of urea into, out of or within the cell. Urea is the water-soluble compound H2N-CO-NH2.

Genes annotated directly (3):
- SPOM_SPAC869.03C (urea transporter): involved in, IBA
- SPOM_SPBC23G7.13C (urea transporter): involved in, IBA; IEA
- SPOM_SPBPB8B6.02C (urea transporter): involved in, IBA

Identifier: GO:0015840
Parent terms: is a one-carbon compound transport; is a nitrogen compound transport
Child terms with annotated genes: urea transmembrane transport (3)
